HCLS1 (Homo sapiens): relations recorded in MSigDB transcription factor motif sets

HCLS1 has its expression controlled by ELF2; ETS1; ETS2; ETV7; JUN; NFE2; SMAD1; ZEB1.